Gene list: Pale Kidney MP:0004969
Species: Mus musculus
Database: Enrichr library MGI Mammalian Phenotype Level 4 2024
Set type: genes associated with a phenotype
Resource: http://www.informatics.jax.org/

Genes (32):
- Xdh (xanthine dehydrogenase)
- Mocos (molybdenum cofactor sulfurase)
- Tns1 (tensin 1)
- Chd2 (chromodomain helicase DNA binding protein 2)
- Bcl2 (B cell leukemia/lymphoma 2)
- Pik3c2a (phosphatidylinositol-4-phosphate 3-kinase catalytic subunit type 2 alpha)
- Glis2 (GLIS family zinc finger 2)
- Zfp36l2 (zinc finger protein 36, C3H type-like 2)
- Kmt2a (lysine (K)-specific methyltransferase 2A)
- Lgmn (legumain)
- Ptgs2 (prostaglandin-endoperoxide synthase 2)
- Tiparp (TCDD-inducible poly(ADP-ribose) polymerase)
- Col4a5 (collagen, type IV, alpha 5)
- Vegfa (vascular endothelial growth factor A)
- Gne (glucosamine (UDP-N-acetyl)-2-epimerase/N-acetylmannosamine kinase)
- Fah (fumarylacetoacetate hydrolase)
- Sgpl1 (sphingosine phosphate lyase 1)
- Actn4 (actinin alpha 4)
- Pdss2 (prenyl (solanesyl) diphosphate synthase, subunit 2)
- Golm1 (golgi membrane protein 1)
- Col4a3 (collagen, type IV, alpha 3)
- Lipa (lipase A, lysosomal acid type)
- Uox (urate oxidase)
- Col4a4 (collagen, type IV, alpha 4)
- Hsd17b2 (hydroxysteroid (17-beta) dehydrogenase 2)
- Foxp3 (forkhead box P3)
- Rrm2b (ribonucleotide reductase M2 B (TP53 inducible))
- Aqp11 (aquaporin 11)
- Arid5b (AT-rich interaction domain 5B)
- Fryl (FRY like transcription coactivator)
- Wwtr1 (WW domain containing transcription regulator 1)
- ZNF234
